CORUM Protein Complexes
Organism: Homo sapiens
Source: Harmonizome
Proteins participating in complexes by manual literature curation

SWI/SNF chromatin-remodeling complex: HDAC1, MECP2, SIN3A, SMARCA2, SMARCE1
